Gene list: ARGIPRESSIN
Species: Homo sapiens
Database: Harmonizome dataset DGIdb Drug Targets 2026
Link: https://dgidb.org/results?searchType=drug&searchTerms=ARGIPRESSIN
Set type: drug
Association: protein-drug associations by data aggregation and curation
Measurement: association by data aggregation

Genes (22):
- THBS4 (thrombospondin 4)
- DUSP1 (dual specificity phosphatase 1)
- OXT (oxytocin/neurophysin I prepropeptide)
- NPPC (natriuretic peptide C)
- AVPR1B (arginine vasopressin receptor 1B)
- NR5A1 (nuclear receptor subfamily 5 group A member 1)
- PRKD1 (protein kinase D1)
- CAMK2B (calcium/calmodulin dependent protein kinase II beta)
- AVPR1A (arginine vasopressin receptor 1A)
- AVPR2 (arginine vasopressin receptor 2)
- GCG (glucagon)
- E2F1 (E2F transcription factor 1)
- OXTR (oxytocin receptor)
- SERPINE1 (serpin family E member 1)
- HSPB1 (heat shock protein family B (small) member 1)
- MAPK8 (mitogen-activated protein kinase 8)
- BAX (BCL2 associated X, apoptosis regulator)
- ACE (angiotensin I converting enzyme)
- MAPK14 (mitogen-activated protein kinase 14)
- TACR1 (tachykinin receptor 1)
- BDNF (brain derived neurotrophic factor)
- CYP3A4 (cytochrome P450 family 3 subfamily A member 4)
